Organism: Homo sapiens
Source: Enrichr library Rummagene transcription factors
Set type: gene sets mined from supplementary tables of open-access papers
Resource: https://rummagene.com/

Genes (974):
DNAJB6, CASC3, TSN, AIF1L, FABP6, GSDME, ARRDC2, ZSCAN20, RTKN, RRP8, PI4K2A, SMAGP, DPH1, PRKAG1, HIVEP2, PTGS1, WNT2B, NR3C1, MED15, AP2A2, HCAR2, SLC25A39, ADAMTSL1, CFAP251, ROPN1L,
EDC4, TGIF2, REXO4, PUS7, SLC35F6, CABLES1, KDM4B, SLC46A3, TBC1D21, CCDC200, TBL1X, GOLIM4, G6PC3, NLE1, PLCB4, RPTOR, POMT2, MANBAL, MTMR10, RPLP0P6, ABCC10, GRAP, MCFD2, HDAC4, RIOX2,
ACTL7B, ARHGEF7, ARHGAP12, RGS3, RPL29, EPB41L2, SMIM18, BCKDK, PGK1, TMCO4, TFB1M, DUSP5, RTN4R, ZBTB40, LDLRAD3, P2RX2, PPIB, ACBD6, MRPS23, STAT3, ARL1, MAT2A, CCDC80, PFKFB3, C1QTNF1,
EIF4E, COL5A1, EPRS1, PLXDC1, CAPZB, ITPR2, SOX8, UBE2D2, SCUBE1, CCDC86, CYP2A13, LYRM1, CDK6, YTHDF3, EPB41, JARID2, HSBP1, CLEC3B, MAP3K7CL, IP6K2, CHCHD4, AK2, GNG7, CCN4, ESR1,
MXI1, KLHL18, CENPV, PARVA, MRPL42, RPL22L1, GJB3, SIGLEC15, ZNF648, ITPRIPL2, EMILIN2, APEX1, SPAG7, CIART, EEF1A1P5, PEMT, MSTO1, GRB10, SPATC1, YBX3, TMEM217, SF3B6, NENF, MICALL2, NOP16,
ACBD5, FOXJ1, PLXND1, SMARCD2, PIN1, GTF2H5, MMP2, TENT4A, KIAA2013, COL6A1, HK2, TMEM33, ECE1, APOC1, PPP2R2A, PTPRB, UBAP2, LAG3, AGO2, DNPEP, GSN, CTSK, COL6A6, DST, CNNM1,
METTL1, GSE1, KIAA0232, NR1D1, PTGIS, SERPINH1, NAA20, CLK3, DHODH, MRPL3, PNMA2, FLRT2, EEF1A1, DNAJC15, EED, FIBIN, MXRA7, GSTT2, TPP1, CTNS, NME6, PIGT, TACC1, PARP16, GADD45A,
WDR36, CRACR2A, PPCDC, MTAP, TSSK6, CDC42EP1, ANKRD2, PLB1, BMERB1, CIZ1, SLC9A1, RPL18, GABPB1, NFKBIA, SEPTIN9, AMD1, SAP30BP, PTPN3, ALPK1, CAMKK2, TNPO2, RECK, MTHFD1L, SLC25A37, STK10,
SRXN1, FOXE1, PITPNC1, ZNF521, IRF2BPL, GRN, RFX2, PIEZO1, TSKU, GRPEL2, TNRC18, ADGRA3, SPG7, XYLT1, COL6A2, ATG16L2, TMEM184B, KIAA1549, PWP1, SNX32, RIOK1, FOSL2, SIRPA, NUF2, KLHL21,
HBA2, THY1, ZCCHC10, TMEM106C, NUCLEOLIN, TSPAN4, DUSP2, PSD4, TIMM22, AKR1A1, YIPF2, TSLIG3A, PPIA, SMIM20, RPL10A, RPL6, LZTS2, ZNF438, PXDC1, AIMP2, IGHMBP2, MRPL54, KCNQ5, DNAH1, SLC14A2,
PRPF6, DDHD1, BLM, NUPR1, FAM78A, CTBS, RIN1, GRK2, CSNK1D, TMC1, ANGPTL4, FADD, NXN, CYP2A7, ALOX15B, AQP9, NUDCD3, PLAC9, TEX44, NFAM1, POLD2, AGFG2, FGD2, AMZ1, STARD9,
PLXNB1, TMEM107, KIF26B, BDKRB2, ASXL2, GPATCH1, SCAND1, RGS9, DEPDC5, PHLDA1, DUSP7, TMEM204, PTBP1, DIAPH1, CHMP6, CXXC5, TMEM72, TXNIP, SLC25A26, WWOX, LAPTM4A, PEBP1, RNH1, HHIPL2, BAG3,
PREPL, ANKRD11, DSTYK, ABCF3, USP10, FAIM, ETS1, KAZALD1, PAK1IP1, MYO10, CFAP410, PNPO, RPP40, EOMES, LHFPL7, GALNT9, CD83, CLYBL, MBLAC2, SLC16A3, ARHGAP23, NRROS, GPN3, VASH2, NEDD9,
TRAF3IP2, LRRC32, SLCO4A1, PCCB, NNMT, GLI2, SPTBN1, RPS23, OTUB1, OPTC, PRRX2, HEXD, WDR83OS, CFAP20DC, OR2B2, CNOT10, LOX, GOLPH3, UBP1, TRIP6, SPHK1, PRLR, CNBP, SARDH, MRPS15,
HECW1, CLN8, ADAMTS14, SIRT4, LDB1, RAD23A, CCDC112, SLC2A5, UPF3A, TIMM13, RASGRP3, ELOVL7, ZNF3, METAP1D, FSCN1, CROCC, PPM1H, OAF, PARN, SNX33, MAGOHB, ICA1L, LPP, HNRNPL, STPG4,
DAAM1, STAT1, ASB7, TIMM29, RSL24D1, ADCY4, IFT38, HNRNPF, INO80, VWCE, SPATA2, ARID1A, MTERF1, CELF4, CCND1, GK5, SMAD7, CLXN, MROH5, SPHK2, TMBIM1, CYP26B1, RPS29, MED26, IFRD2,
ZMYND8, FABP5, RPL37, PIGL, PPIF, UBE2V2, FAAP20, PPP1R3C, KLC1, MRAS, PABPC1, USP46, OLFM2, SMAD3, PRKCZ, SYT5, GOSR2, LONP1, GPR153, EIF4A1, SH3PXD2B, NFIX, CD109, TSEN2, FOXL1,
TSC22D1, FNBP1L, CXCR5, NME1, IRF2BP2, TESK1, FMNL2, LAMC2, PCYT1A, LGALS3, PDLIM4, WDR74, PGAM1, MYO18A, RHOD, ATP11A, UTP20, DDX21, RIMBP3B, CREB5, NARS2, NCS1, SRSF7, IFITM10, TOB1,
TKT, CA4, MAD1L1, SMAD6, EXOSC5, NKPD1, SCFD2, RASSF2, COL13A1, LMTK1, DIRAS1, KANSL2, TRIOBP, DPYSL2, SEPTIN5, TBC1D22A, IMP3, GATA2, PPTC7, PRRX1, RPL7L1, ITGB5, ACTN1, CPN2, FAM149A,
VAPA, STRN4, AATF, HYDIN, ABCC4, AMN, SLC25A45, IL21R, PLEKHM2, LMNTD1, EEF2K, B4GALT2, NIT1, AMOTL2, VASN, MAP2K3, GNGT2, HMGA2, AQP11, CDX1, UTP11, BLCAP, EML1, CLEC16A, CALHM2,
UMPS, MATK, PYGB, STAT6, BCCIP, LPIN3, SULF1, ADAMTS2, GLRX2, VPS37B, DYNC2I1, SNRPD1, ARHGEF2, RPLP0, UBE2F, GTF3C5, STAG1, ADGRE2, LOXL4, TTL, RPS14, PSME3, ANO4, MB, SS18,
LFNG, HSPB8, LONRF2, HSPB6, AVPI1, RBMS2, MNDA, RASGRF1, SLC7A4, EGFR, THBS2, YDJC, TBC1D1, NDUFAF6, SMIM12, APCDD1, DUS3L, FOXK1, LYL1, SPIRE1, TRIM69, POLRMT, SP3, CLIC6, GABBR2,
ZNRF3, DOC2B, CD44, RPTN, NEURL1, CACNA1C, CTHRC1, LRTM1, TMEM217B, SUCLG2, RAB10, OSGIN1, KCNU1, TGFB3, GCLM, ELOB, NRBF2, GRAMD1B, CHFR, MPG, HS6ST1, NFATC4, LRRC74A, SLC22A4, SUFU,
PFAS, TRA2B, SLC7A5, GET4, FMN2, ADGRE5, SPP2, IARS1, ZFP36L2, OSBPL1A, FGD1, EGLN3, MRPL1, E2F5, DRC8, EPHX1, ZNF217, TWIST2, CDC7, RUNX1, SLC28A3, GATD1, SCN4A, NBAS, FEZF2,
PRKCE, PRSS38, ICE1, PDXDC1, PLA2G4A, AZIN1, RAB4A, SMARCAD1, CLN6, MID1IP1, ZNF583, SCOC, PES1, ANO6, RPL23A, ZNF706, PAICS, CAD, FGFBP3, OTULINL, HEYL, CYP2A6, SCAF11, DIDO1, GPX1,
WHRN, PANK3, ATXN7L2, MEF2A, NEFL, PGAM4, PYHIN1, CENPA, ASIC4, GRAPL, TRPC4AP, JAK3, DCHS1, EEA1, KCTD5, GDNF, NPM1, THEMIS2, HMGA1, ESRRA, KCNMA1, PDXDC2P, STAMBPL1, XCR1, SDCBP,
CHST12, SH3BGRL3, MMS19, KLF16, HSPA9, AARSD1, SLC38A4, PTPRF, ZBTB38, SORL1, TSPAN11, NOL7, INSYN2A, RNASE12, ATXN10, PIK3R1, UTP25, ABLIM3, JUN, AHR, PLK3, FABP5P3, CCL26, ADAM28, RSL1D1,
RPS8, UTP3, PTPN14, MAN1C1, GLMP, THADA, KATNB1, GLDC, NUP35, TXNDC5, SLC25A10, AHSA1, ARF6, IMP4, SH2D6, MAFK, HERC6, SH3RF1, TMEM164, PGF, SGTA, PDXK, SLC1A7, NPC1L1, PTGES3L-AARSD1,
MYBBP1A, NDUFS7, NAA38, EHD2, KDM6B, KATNAL1, TRIB1, AP5S1, SMARCA4, CREB3L1, ZNF239, NOLC1, BCL3, VAPB, DAB2IP, ADH1B, POLI, NXNL2, BUD13, MRPL37, COL18A1, CLCF1, HJV, PLAU, MBL2,
MTHFS, HPS6, RPL18A, NGFR, BPNT2, PLCB1, CDC42EP2, NREP, SH3GL1, YJU2, PDIA5, PPP2R3C, RPL27, GALNT7, PRPF4, TAF1B, KLF6, LAT, YBEY, DISC1, ADH1C, DUS2, SERPINF1, SLC27A5, GALR1,
MSX1, HCAR3, BOC, ZNF395, PLTP, ANKRD40, HLF, SUPV3L1, NEK3, THNSL1, NAT10, PNPLA7, LARP1, DUSP4, ETHE1, LIPC, RPH3AL, ASB2, MAP2K2, GAP43, ANAPC7, YBX2, NSG1, YWHAZ, PLAC1,
COL1A1, GDF15, ECHDC3, HSF2, PSAT1, TELO2, MBD3, EPS8L3, TMA16, SLC35D4, GRK5, RCCD1, RBM43, NPW, PTH1R, URI1, MAPKAPK5, GTF3C4, CPA1, PTRH2, BNIP1, CCDC12, ITGA6, SEC14L1, FANK1,
AP2S1, MICAL2, DCAF17, DCAF7, BMP1, POLD1, MTF2, TMEM263, SCAI, MYO19, TNS4, SLC4A7, COL6A3, RUNX1T1, PAXBP1, TBCC, MTRF1, CEBPD, NR2F2, XPO1, SH2D5, RPL23, HPX, NUDT1, USP36,
KLF2, HBA1, CSRNP1, SFRP1, LPIN1, RDH14, TIMP3, ABHD5, GTF2IRD1, FAM50B, CTU1, FBXO31, PRMT5, PITPNM2, TMEM98, HTRA3, HIRA, MAGI1, RIMBP3C, CRKL, HIC1, OXTR, ID3, CISH, CCT3,
MARCKS, ITGB1BP1, SORCS1, EARS2, GBGT1, KAT6B, TBL1Y, RAB11A, CD63, ACR, GPR156, BHLHE40, CDKN1A, CREB1, TRIB2, URB1, MDM4, CCN6, HIBADH, KCNJ15, SFXN4, ADARB1, SPDYA, SLC39A3, ARFGAP2,
FGD4, KLF4, PTPN1, SFXN3, SIPA1L3, ZCCHC7, ANGPTL2, MKLN1, RIMBP3, HSP90AB3P, TJAP1, GMPR, MDN1, ANKH, MAML1, THBS4, DCP1A, PLPP1, MRPL21, PTEN, ZNF703, CYTH1, MSL2, IGFBP3, ADH1A,
ADAM12, REPIN1, ST3GAL5, HCFC1R1, PIP4K2B, SLC24A2, HOXA10, WASF2, SPRYD4, HSP90AB1, ZFP36L1, U2AF2, EXTL1, MPHOSPH10, RPRML, ASS1, SHANK2, FXYD3, SPRED2, CAMKK1, COLGALT2, ALOX5AP, TFAP4, SLC25A22, NFE2L2,
SLC39A11, TCF7L2, PID1, MRPS22, MRGPRF, GTF3C6, TCEA3, TOMM34, NUMBL, ELOVL6, TMEM168, ATP2B4, PDGFB, RPS15, PABPC3, NUDT5, CLINT1, FKTN, SF3A3, NIPAL4, CSE1L, CLDN14, ARL4C, HSF2BP, MXD1,
BEAN1, NOCT, GSTT2B, CD55, RASA3, HRH1, SLC2A1, PDE12, TMPRSS9, CLEC11A, SPCS3, CIPC, ITPKB, CREB3L2, FOXF2, RNPS1, SMURF2, ITPA, ST3GAL4, MTCL2, FOSB, PRPF19, SOWAHB, SRSF1

Gene set: PMC4728380-ncomms10153-s8.xlsx-MYC Binding Intensity ALL-Unnamed 15 MYC
Study: PMC4728380
